Organism: Homo sapiens
Source: miEAA, GO Annotations indirect mature

microRNAs (299):
hsa-miR-4292 hsa-miR-6747-3p hsa-miR-6499-3p hsa-miR-98-5p hsa-miR-4670-3p hsa-miR-4690-5p hsa-miR-3126-3p hsa-miR-31-3p hsa-miR-6790-3p hsa-miR-6811-3p hsa-miR-342-3p hsa-miR-7-5p hsa-miR-589-3p hsa-miR-6785-5p hsa-miR-136-5p hsa-miR-365a-5p hsa-miR-484 hsa-miR-302e hsa-miR-383-3p hsa-miR-6883-5p hsa-miR-891a-3p hsa-miR-192-5p hsa-miR-377-3p hsa-miR-30c-2-3p hsa-miR-520d-3p
hsa-miR-4685-3p hsa-miR-6821-3p hsa-miR-331-3p hsa-miR-7851-3p hsa-miR-4772-3p hsa-miR-193b-3p hsa-miR-451a hsa-miR-619-5p hsa-miR-764 hsa-miR-320e hsa-miR-3920 hsa-miR-526b-3p hsa-miR-6780a-3p hsa-miR-6758-3p hsa-miR-147a hsa-miR-190a-5p hsa-miR-221-5p hsa-miR-30d-3p hsa-miR-106a-5p hsa-miR-548z hsa-miR-7977 hsa-miR-6807-5p hsa-miR-1260a hsa-miR-567 hsa-miR-6787-5p
hsa-miR-4430 hsa-miR-4287 hsa-miR-330-3p hsa-miR-6735-3p hsa-miR-125a-5p hsa-miR-4639-3p hsa-miR-370-3p hsa-miR-6729-3p hsa-miR-15b-5p hsa-miR-367-5p hsa-miR-1976 hsa-miR-3529-3p hsa-miR-218-5p hsa-miR-6852-3p hsa-miR-1267 hsa-miR-769-3p hsa-miR-4742-3p hsa-miR-9-5p hsa-miR-6832-3p hsa-miR-511-3p hsa-miR-29a-5p hsa-miR-3909 hsa-miR-1226-3p hsa-miR-4638-5p hsa-miR-4279
hsa-miR-574-5p hsa-miR-4735-5p hsa-miR-106b-5p hsa-miR-302b-3p hsa-miR-1295b-3p hsa-miR-205-5p hsa-miR-190b-5p hsa-miR-30a-3p hsa-miR-5693 hsa-miR-6746-3p hsa-miR-6741-3p hsa-miR-188-3p hsa-miR-31-5p hsa-miR-302a-3p hsa-miR-378a-5p hsa-miR-3926 hsa-miR-619-3p hsa-miR-5193 hsa-miR-652-3p hsa-miR-4284 hsa-miR-211-5p hsa-miR-1324 hsa-miR-6504-3p hsa-miR-532-3p hsa-miR-24-3p
hsa-miR-3135b hsa-miR-5704 hsa-miR-3940-5p hsa-miR-223-5p hsa-miR-3192-3p hsa-miR-663a hsa-miR-5006-3p hsa-miR-520e-3p hsa-miR-324-3p hsa-miR-433-3p hsa-miR-548as-3p hsa-miR-137-3p hsa-miR-6867-5p hsa-miR-15a-3p hsa-miR-1307-3p hsa-miR-5698 hsa-miR-520c-3p hsa-miR-3176 hsa-miR-501-5p hsa-miR-200c-3p hsa-miR-4423-5p hsa-miR-8064 hsa-miR-3922-3p hsa-miR-4639-5p hsa-miR-520h
hsa-miR-6791-5p hsa-miR-6514-3p hsa-miR-1224-3p hsa-miR-152-3p hsa-miR-3613-3p hsa-miR-4438 hsa-miR-16-5p hsa-miR-3938 hsa-miR-6727-3p hsa-miR-146a-5p hsa-miR-548bb-3p hsa-miR-664a-5p hsa-miR-634 hsa-miR-3664-5p hsa-miR-6722-5p hsa-miR-30b-3p hsa-miR-7107-5p hsa-miR-4454 hsa-miR-5697 hsa-miR-324-5p hsa-miR-6799-5p hsa-miR-1234-3p hsa-miR-4268 hsa-miR-2681-3p hsa-miR-99a-5p
hsa-miR-4507 hsa-miR-3670 hsa-miR-1915-3p hsa-miR-455-3p hsa-miR-6818-5p hsa-miR-1908-5p hsa-miR-2276-3p hsa-miR-562 hsa-miR-338-3p hsa-miR-8052 hsa-miR-4728-5p hsa-miR-214-5p hsa-miR-3689c hsa-miR-143-5p hsa-miR-23a-5p hsa-miR-497-3p hsa-miR-6840-3p hsa-miR-590-3p hsa-miR-6780a-5p hsa-miR-521 hsa-miR-6852-5p hsa-miR-6839-3p hsa-miR-3913-5p hsa-miR-660-3p hsa-miR-122-5p
hsa-miR-3065-5p hsa-miR-3622b-5p hsa-miR-6814-5p hsa-miR-552-3p hsa-miR-3149 hsa-miR-7151-3p hsa-miR-3689e hsa-miR-3199 hsa-miR-4722-3p hsa-miR-500a-5p hsa-miR-3190-5p hsa-miR-3934-5p hsa-miR-1260b hsa-miR-504-3p hsa-miR-6847-3p hsa-miR-3155b hsa-miR-148a-3p hsa-miR-365b-5p hsa-miR-30c-1-3p hsa-miR-6764-5p hsa-miR-125a-3p hsa-miR-6778-3p hsa-miR-3689f hsa-miR-29a-3p hsa-miR-4755-5p
hsa-miR-6749-3p hsa-miR-3912-3p hsa-miR-1-3p hsa-miR-520b-3p hsa-miR-20b-5p hsa-miR-520a-3p hsa-miR-3689b-3p hsa-miR-3130-3p hsa-miR-640 hsa-miR-152-5p hsa-miR-372-3p hsa-miR-4252 hsa-miR-3156-3p hsa-miR-4781-3p hsa-miR-4436b-5p hsa-miR-3689a-5p hsa-miR-6890-3p hsa-miR-6779-5p hsa-miR-335-5p hsa-miR-1296-5p hsa-miR-6513-5p hsa-miR-8073 hsa-miR-30e-3p hsa-miR-297 hsa-miR-3155a
hsa-miR-8485 hsa-miR-548h-3p hsa-miR-6501-5p hsa-miR-155-5p hsa-miR-4762-3p hsa-miR-302c-3p hsa-miR-373-3p hsa-miR-628-5p hsa-miR-20a-5p hsa-miR-877-5p hsa-miR-744-5p hsa-miR-7106-5p hsa-miR-320a-3p hsa-miR-450a-1-3p hsa-miR-1228-5p hsa-miR-661 hsa-miR-4794 hsa-miR-2681-5p hsa-miR-744-3p hsa-miR-34a-5p hsa-miR-520g-3p hsa-miR-6893-3p hsa-miR-635 hsa-miR-6780b-3p hsa-miR-23b-5p
hsa-miR-6856-3p hsa-miR-150-5p hsa-miR-302d-3p hsa-miR-204-5p hsa-miR-519d-3p hsa-miR-6849-3p hsa-miR-548d-3p hsa-let-7b-5p hsa-miR-1304-3p hsa-miR-887-5p hsa-miR-455-5p hsa-miR-8057 hsa-miR-3689a-3p hsa-miR-4715-3p hsa-miR-6767-3p hsa-miR-4780 hsa-miR-6788-5p hsa-miR-4793-5p hsa-miR-3159 hsa-miR-6742-3p hsa-miR-6794-3p hsa-miR-4313 hsa-miR-3689b-5p hsa-miR-1910-5p hsa-miR-93-5p
hsa-miR-769-5p hsa-miR-548ac hsa-miR-1298-3p hsa-miR-3122 hsa-miR-17-5p hsa-miR-4726-3p hsa-miR-500b-3p hsa-miR-4773 hsa-miR-6838-3p hsa-miR-4775 hsa-miR-498-5p hsa-miR-4717-5p hsa-miR-623 hsa-miR-148b-3p hsa-miR-1227-3p hsa-miR-6774-5p hsa-miR-6776-3p hsa-miR-149-3p hsa-miR-1273h-5p hsa-miR-3652 hsa-miR-564 hsa-miR-6821-5p hsa-miR-186-3p hsa-miR-4743-5p

microRNA set: protein homotrimerization (GO:0070207)
